Bepotastine H1-Antihistamine Action
Mus musculus, SMPDB, Enrichment Map gene sets

Identifier: SMP0060058
Note: members projected from human orthologs

Genes (8):
Gnb1, Itpr1, Plcb1, Hrh1, Gng2, Gnaq, Nfkb1, Prkcb
